microRNA set: UNC5C
Species: Homo sapiens
Database: miEAA, miRTarBase mature

microRNAs (18):
- hsa-miR-199a-3p
- hsa-miR-199b-3p
- hsa-miR-222-5p
- hsa-miR-3129-5p
- hsa-miR-323a-3p
- hsa-miR-335-5p
- hsa-miR-3929
- hsa-miR-4477b
- hsa-miR-4478
- hsa-miR-4496
- hsa-miR-488-3p
- hsa-miR-500a-5p
- hsa-miR-5088-3p
- hsa-miR-651-3p
- hsa-miR-6762-3p
- hsa-miR-6806-5p
- hsa-miR-93-3p
- hsa-miR-936
